rno-miR-711
Rattus norvegicus, miRDB v6.0

Method: targets predicted by MirTarget, scored from 50 to 100; a score above 80 is most likely real

Predicted targets, score 80 to 90 (6):
- Bcas1 (brain enriched myelin associated protein 1)
- Pdcl (phosducin like)
- Erbb2 (erb-b2 receptor tyrosine kinase 2)
- Slc9a3 (solute carrier family 9 member A3)
- Canx (calnexin)
- Clic1 (CLIC family member 1)

Predicted targets, score 90 to 100 (2):
Arap2 Ppp1r12c

Transcript models since retired from RefSeq, score 80 or more (1):
NM_001107868
